increased cellular inositol phosphorylceramide level
Schizosaccharomyces pombe, PomBase single-locus phenotype annotations

A cell phenotype observed in the vegetative growth phase of the life cycle in which the amount of inositol phosphorylceramide measured in a cell is higher than normal.

Identifier: FYPO:0005593
Synonyms: increased cellular inositol phosphorylceramide level during vegetative growth; increased cellular IPC level
Parent terms: is a increased level of substance in cell during vegetative growth

Genes whose perturbation gives this phenotype (3):
- lac1 (sphingosine N-acyltransferase Lac1): lac1delta (deletion, Substance quantification) PMID:35008733
- mga2 (IPT/TIG ankyrin repeat-containing transcription regulator): mga2delta (deletion, Substance quantification) PMID:27053105
- sur2 (sphingosine hydroxylase/sphingolipid delta-4 desaturase Sur2): sur2-L1 (amino_acid_mutation, Not assayed or wild type, Substance quantification) PMID:34114004; sur2delta (deletion, Substance quantification) PMID:34114004
